PMC4636226-pone.0141171.s004.xls-Genes UP mRNA-Unnamed 5
Homo sapiens, Enrichr library Rummagene signatures

Study: PMC4636226
Set type: gene sets mined from supplementary tables of open-access papers
Resource: https://rummagene.com/

Labelled up (1168):
AAGAB, AAMP, AARS1, ABCF2, ABCF2-H2BK1, ABHD17A, ABI3, ABRACL, ACAA2, ACADM, ACAT1, ACOT8, ACP5, ACSL5, ACSS1, ACTL6A, ACTN4, ACTR2, ACTR3, ADA, ADAM10, ADAP1, ADGRG1, AGFG1, AGK,
AGTRAP, AHCY, AHCYL1, AHSA1, AIDA, AIFM1, AK2, AKR1A1, ALDH18A1, ALDH9A1, ALDOA, ALG1, ALG1L2, ALG8, ALOX5AP, ANAPC11, ANAPC16, ANP32A, ANP32CP, ANTKMT, ANXA2, ANXA2P2, ANXA4, ANXA5, ANXA6,
AOAH, AP1S1, AP1S2, AP2A1, AP2B1, AP2S1, APEH, APMAP, APOBEC3B, APOBEC3D, APOBEC3F, APOBEC3G, APOBEC3H, APOL1, APOL2, ARF3, ARFRP1, ARL1, ARL2, ARL5A, ARL6IP5, ARL6IP6, ARMC6, ARPC1B, ARPC2,
ARPC3, ARPC4, ARPC5, ASAH1, ASCC1, ASH2L, ATG3, ATIC, ATOX1, ATP13A3, ATP1B3, ATP2B4, ATP5F1C, ATP5F1E, ATP5F1EP2, ATP5MC1, ATP5MC2, ATP5MC3, ATP5MF, ATP5MK, ATP5PB, ATP5PD, ATP5PF, ATP6V0B, ATP6V0D1,
ATP6V0E1, ATP6V0E2, ATP6V1D, ATP6V1F, ATPAF1, AZI2, B3GALT6, BABAM1, BAG1, BANF1, BATF, BCL2L1, BCL2L12, BCL2L13, BID, BLCAP, BLOC1S1, BLVRA, BMI1, BRK1, BSG, BST2, BZW2, CALCOCO2, CALHM6,
CALM3, CALR, CANX, CAP1, CAPG, CAPN1, CAPZA1, CAPZB, CASP1, CASP4, CASP5, CASP6, CAT, CBFB, CBR1, CBX1, CCDC107, CCDC167, CCDC32, CCDC85B, CCDC90B, CCDC97, CCT3, CCT5, CCT6A,
CCT7, CD244, CD27, CD320, CD38, CD3D, CD3G, CD53, CD63, CD68, CD74, CD79B, CD81, CD8A, CD8B, CD8B2, CDC26, CDK2AP2, CDK4, CDKN1C, CERS2, CERS4, CFAP298, CFD, CFDP1,
CFL1, CFP, CHCHD1, CHMP2A, CHMP5, CHP1, CHST12, CHST2, CHTF8, CIAO2A, CINP, CISH, CITED4, CKLF, CKS1B, CKS2, CLIC3, CLN6, CLNS1A, CLPP, CLPTM1L, CLSTN3, CMC1, CMPK2, CMSS1,
CMTM3, CNDP2, CNN2, CNPY2, CNPY3, COA3, COA4, COA8, COASY, COG4, COMMD3, COMMD3-BMI1, COMMD4, COMMD8, COMT, COPA, COPB2, COPE, COPS6, COPS9, CORO1A, COTL1, COX16, COX5A, COX6A1,
COX7A2L, COX8A, CPNE3, CREB3, CREBL2, CRELD2, CRLS1, CSF1R, CSK, CST3, CST7, CSTB, CTSC, CTSD, CTSG, CTSH, CTSS, CTSW, CTSZ, CUEDC2, CUX1, CX3CR1, CXXC5, CYB561A3, CYB5A,
CYB5B, CYB5R4, CYBA, CYBC1, CYC1, DACT1, DAD1, DAPK3, DARS1, DBI, DBNL, DCAF11, DCAF13, DCPS, DCTN2, DCTPP1, DDB1, DDOST, DDT, DDTL, DDX41, DDX60, DECR1, DEFA5, DENND2D,
DENR, DERA, DERPC, DEXI, DHFR, DHFR2, DHRS4, DHRS4L1, DHRS4L2, DHRS7, DIAPH1, DMAC1, DNAJB11, DNAJC1, DNAJC10, DNASE2, DNPH1, DOK2, DPM2, DPP3, DPP4, DPY30, DRAP1, DTX3L, DTYMK,
DUSP1, DUSP23, DUT, DYNC1I2, DYNLL1, DYNLRB1, EAF2, EBNA1BP2, EBPL, ECH1, ECHDC1, ECHS1, ECI2, EFCAB14, EFHD2, EFR3A, EFTUD2, EIF2AK2, EIF2S1, EIF2S2, EIF3I, EIF4EBP2, ELANE, ELAVL1, ELF4,
ENO1, ENO3, ENY2, EPRS1, EPSTI1, ERAP1, ERGIC1, ERGIC2, ERP44, ESYT1, ETFA, EXOC5, EXOSC1, EXOSC5, FABP5, FABP5P3, FAM110A, FAM89B, FARSA, FARSB, FBXL8, FBXO6, FCER1G, FCGR3A, FCGR3B,
FCN1, FCN2, FCRL3, FCRL5, FCRL6, FDPS, FERMT3, FGFR1OP2, FGL2, FGR, FH, FIBP, FKBP11, FKBP1A, FKBP1C, FKBP2, FKBP3, FKBP5, FLI1, FOS, G6PC3, GABARAP, GALM, GALNT2, GANAB,
GAPDH, GART, GATD3, GBP1, GBP2, GBP3, GDI2, GEMIN7, GET3, GFER, GGCT, GHITM, GIMAP1, GIMAP4, GIMAP6, GLIPR1, GLIPR2, GLRX, GLYR1, GMPR2, GNAI2, GNB2, GNG5, GNG5B, GNPDA1,
GNPTAB, GNS, GOT2, GPI, GPR160, GPR171, GPX1, GRHPR, GRN, GSDMD, GSK3A, GSR, GSTO1, GSTP1, GTF3C6, GZMA, GZMB, GZMH, GZMK, H1-2, H2AC25, H2BC13, HACD4, HADH, HADHB,
HAUS1, HBE1, HCK, HCLS1, HCST, HDDC2, HDDC3, HDHD2, HDHD5, HELZ2, HENMT1, HERC6, HEXB, HIGD1A, HIGD2A, HIGD2B, HIKESHI, HINT2, HLA-DQA1, HLA-DQA2, HLA-DRB1, HLA-DRB3, HLA-DRB4, HLA-DRB5, HM13,
HMOX1, HMOX2, HNRNPA2B1, HNRNPR, HOPX, HPF1, HPRT1, HPS3, HSD17B12, HSD17B4, HSP90B1, HSP90B2P, HSPA8, HSPD1, HTATIP2, HVCN1, IARS1, IARS2, IBTK, ICAM2, ICMT, IDH2, IER3IP1, IFI27, IFI27L1,
IFI27L2, IFI30, IFI35, IFI44, IFI44L, IFIH1, IFIT1, IFIT1B, IFIT3, IFITM1, IFITM2, IFITM3, IFNGR2, IGLL1, IGLL5, IL10RB, IL12RB1, IL2RA, IL2RB, IL2RG, ILK, IMMP1L, IMPDH1, IMPDH2, ING4,
IPO4, IQGAP1, IRF2, IRF7, IRF8, ISG15, ISG20, ISOC2, ITGAM, ITGB1BP1, ITGB7, ITM2A, ITM2C, ITPA, JCHAIN, JPT1, KDELR1, KDELR2, KIAA0040, KIAA0930, KIAA2013, KLF6, KLHDC3, KLRC4-KLRK1, KLRD1,
KLRG1, KLRK1, KRCC1, KRTCAP2, LAG3, LAMP2, LAMP3, LAMTOR2, LAP3, LASP1, LBHD1, LGALS1, LGALS3, LGALS3BP, LGALS9, LGALS9B, LGALS9C, LIMS1, LIPA, LMAN1, LMAN2, LMO4, LPAR6, LPCAT1, LPXN,
LRP10, LSM10, LSM4, LTA4H, LY6E, LYN, LYPLA1, LYPLA2, LYRM1, LYZ, M6PR, MACROH2A1, MAN1A1, MAP2K1, MAPK1, MAPK14, MAPKAPK3, MARK2, MATK, MCM3, MCM4, MCM5, MCTS1, MDFIC, MDH1,
ME2, MEA1, METTL5, MFSD1, MGAT1, MGST3, MICOS10, MIF, MLEC, MNDA, MPDU1, MPG, MPO, MPV17, MRPL12, MRPL14, MRPL18, MRPL23, MRPL24, MRPL28, MRPL34, MRPL37, MRPL48, MRPL51, MRPL52,
MRPS11, MRPS18C, MRPS26, MRPS31, MRPS33, MRPS34, MRPS6, MS4A7, MSN, MSRB1, MT1X, MT2A, MTCH2, MTERF1, MTHFD1, MTHFS, MVP, MX1, MX2, MYB, MYCBP, MYD88, MYDGF, MYL12A, MYL12B,
MYL6, MYL6B, MYO1F, MZB1, NAA11, NAA38, NABP2, NADK, NAPA, NAPRT, NASP, NAXE, NCAPD2, NCKAP1L, NDFIP1, NDUFA11, NDUFA12, NDUFA2, NDUFA7, NDUFA8, NDUFAF3, NDUFB1, NDUFB10, NDUFB2, NDUFB3,
NDUFB5, NDUFB6, NDUFS6, NDUFS7, NEDD8, NEK7, NELFB, NGLY1, NHEJ1, NHERF1, NHP2, NIT2, NKG7, NME1, NME1-NME2, NME2, NME2P1, NMI, NMRAL1, NNT, NOP10, NPC2, NPDC1, NPTN, NQO2,
NSMCE1, NT5C3A, NTPCR, NUCB1, NUCB2, NUDT1, NUDT2, NUDT22, NUDT5, NUP42, NUTF2, OAS1, OAS2, OAS3, OASL, OAZ1, OAZ2, OCEL1, OGDH, OMA1, ORMDL2, OSTC, OSTF1, OSTM1, OXCT1,
P2RX5, P4HB, PA2G4, PAFAH1B3, PAICS, PAPSS1, PARK7, PARP1, PARP4, PARP9, PARVB, PCID2, PCK2, PCMT1, PCMTD1, PCNA, PDAP1, PDCD2, PDCD5, PDCD6, PDE6D, PDHA1, PDIA4, PDIA6, PDLIM1,
PDLIM2, PDS5A, PDXK, PEA15, PEF1, PFKP, PFN1, PGAM1, PGAM4, PGAM5, PGD, PGLS, PHB1, PHPT1, PIGK, PIGP, PIGY, PIK3AP1, PIM1, PITPNA, PKM, PLAC8, PLEK, PLEKHJ1, PLGRKT,
PLPBP, PLSCR1, PMVK, PNKD, PNP, POC1B, POLD2, POLD4, POLR2E, POLR2F, POLR2G, POLR2L, PPA1, PPA2, PPIA, PPIB, PPID, PPIE, PPM1G, PPP1CA, PPP1R14B, PPP2CB, PPP2R5D, PPP4C, PPT1,
PRCP, PRDM1, PRDX1, PRDX3, PRDX4, PRDX5, PREB, PRELID1, PRF1, PRKAG1, PRMT1, PRMT2, PRMT5, PRPS2, PRPSAP1, PRR13, PRR5, PRR5L, PRSS23, PRTN3, PRUNE1, PSAP, PSENEN, PSMA2, PSMA4,
PSMA5, PSMA6, PSMA7, PSMB10, PSMB6, PSMC4, PSMC5, PSMD1, PSMD13, PSMD14, PSMD2, PSMD4, PSMD8, PSMD9, PSME1, PSME2, PSME3IP1, PSMG1, PTEN, PTGER2, PTMS, PTP4A2, PTPA, PTPN18, PTPN9,
PTPRCAP, PTPRF, PTTG1, PTTG2, PTTG3P, PYCARD, PYCR2, PYHIN1, QDPR, RAB10, RAB11A, RAB27A, RAB29, RAB37, RAB4B, RAB5B, RAB5IF, RAC2, RALB, RALBP1, RB1, RBCK1, RBM14, RBM14-RBM4, RBX1,
RCC1, RDH11, RECQL, REEP5, REPIN1, RER1, RFC4, RFXANK, RGS19, RGS3, RHOA, RHOB, RHOC, RHOT1, RIGI, RINL, RNASEH2B, RNASEH2C, RNF130, RNF167, RNF181, RNF187, RNPEP, ROMO1, RPA1,
RPA2, RPA3, RPN1, RPN2, RPP25L, RPS27L, RPS6KA1, RPUSD3, RRAS, RRM2, RSAD2, RTF2, RTL8A, RTL8B, RTL8C, RTN3, RUVBL1, RUVBL2, S100A11, S100A4, S100A6, S100A8, S100A9, S100B, SAE1,
SAMD3, SAMD9L, SAMHD1, SCFD1, SCP2, SDF2L1, SDHAF3, SDHC, SDHD, SEC11A, SEC11C, SEC13, SEC23B, SEC61A1, SEC61B, SELENOH, SELENOS, SELL, SELPLG, SEM1, SEPTIN2, SERF2, SERPINA1, SERPINB1, SERPINB6,
SETD3, SF3A3, SFT2D1, SH2D3C, SH3BGRL, SH3BGRL3, SH3BP5, SHISA5, SHMT2, SIGMAR1, SIRPB1, SIRPG, SIRT2, SIT1, SKA2, SLA2, SLAMF6, SLAMF7, SLC25A11, SLC25A20, SLC35A4, SLC35B2, SLC38A10, SLC39A1, SLC39A3,
SLC40A1, SLC46A3, SLC50A1, SLC66A3, SLC71A2, SLX9, SMIM11, SMIM20, SMIM29, SMIM30, SMS, SNAP23, SNAP29, SNAPIN, SND1, SNF8, SNRNP25, SNRPD3, SNX1, SNX14, SNX17, SNX3, SNX32, SOAT1, SOCS2,
SP110, SP140, SP140L, SPACDR, SPATS2L, SPCS1, SPCS2, SPI1, SPN, SPON2, SPRYD3, SQOR, SRF, SRI, SRM, SSBP1, SSNA1, SSR1, SSR3, SSRP1, ST6GAL1, STARD3NL, STAT1, STAT2, STIP1,
STK16, STK40, STMN1, STOM, STOML2, STRADB, STT3A, SUB1, SUCLG1, SUGT1, SYNGR2, SYTL3, TADA3, TAF12, TALDO1, TAPBPL, TARS1, TAX1BP3, TBC1D1, TBC1D10B, TBCA, TCEA1, TCEAL8, TCL1A, TESC,
TEX264, TFDP1, TFDP3, THOC3, THOC6, THOC7, TIGIT, TIMM13, TIMM8B, TIMMDC1, TKFC, TLN1, TM2D1, TM7SF3, TMBIM4, TMBIM6, TMCO1, TMED3, TMED9, TMEM101, TMEM106C, TMEM126B, TMEM141, TMEM147, TMEM14B,
TMEM14C, TMEM14DP, TMEM14EP, TMEM160, TMEM208, TMEM218, TMEM230, TMEM250, TMEM256, TMEM258, TMEM35B, TMEM59, TMOD3, TMX1, TNFRSF1B, TNFSF10, TOP2B, TOR1A, TOR2A, TOR3A, TPD52L2, TPM3, TPP1, TPST2, TRADD,
TRAFD1, TRAPPC1, TRAPPC3, TRAPPC5, TREX1, TRIM14, TRIM69, TRMT112, TRPV2, TSLIG1, TSPAN17, TSPAN31, TTC1, TTC38, TUBA1B, TWF2, TXN, TXN2, TXNDC12, TXNDC15, TXNDC17, TXNDC5, TXNL1, TXNL4A, TYMP,
TYROBP, UBA3, UBE2A, UBE2E1, UBE2J1, UBE2L3, UBE2L5, UBE2L6, UBE2V2, UBL5, UBL7, UBQLN2, UBR7, UCHL5, UCP2, UFD1, UGCG, UGP2, UNC45A, UNC50, UNC93B1, UQCC2, UQCR10, UQCRC1, UQCRH,
UQCRHL, UQCRQ, USB1, USO1, USP18, USP41P, VAMP5, VAMP8, VASP, VAT1, VKORC1, VMP1, VPS26C, VPS35, VPS35L, VPS36, VPS72, VSIR, VTI1B, WARS1, WASHC3, WBP1L, WDR1, WDR11, WDR77,
WDR83OS, WRNIP1, XBP1, XRCC1, XRCC5, YARS1, YIF1A, YIF1B, YIPF1, YWHAH, YWHAQ, ZBP1, ZMAT5, ZNF524, ZNF585A, ZNF585B, ZNF787, ZNHIT1
